cellular response to mechanical stimulus
Gallus gallus, Gene Ontology annotations

Any process that results in a change in state or activity of a cell (in terms of movement, secretion, enzyme production, gene expression, etc.) as a result of a mechanical stimulus.

Identifier: GO:0071260
Synonyms: cellular mechanical stimulus response
Parent terms: is a response to mechanical stimulus; is a cellular response to abiotic stimulus; is a cellular response to external stimulus
Aspect: biological process
Evidence codes: IBA biological aspect of ancestor; IEA electronic annotation

Genes annotated directly (1):
- PIEZO2 (piezo type mechanosensitive ion channel component 2): involved in, IBA

Genes annotated directly: involved in, IEA (23):
- ANKRD1 (ankyrin repeat domain 1)
- AQP1 (aquaporin 1)
- BAK1 (BCL2 antagonist/killer 1)
- BNIP3 (BCL2 interacting protein 3)
- CASP2 (caspase 2)
- CASP8 (caspase 8)
- COL1A1 (collagen type I alpha 1 chain)
- CRADD (CASP2 and RIPK1 domain containing adaptor with death domain)
- FADD (Fas associated via death domain)
- FAS (Fas cell surface death receptor)
- IRF1 (interferon regulatory factor 1)
- MAP2K4 (mitogen-activated protein kinase kinase 4)
- MAP3K1 (mitogen-activated protein kinase kinase kinase 1)
- MAP3K14 (mitogen-activated protein kinase kinase kinase 14)
- MAP3K2 (mitogen-activated protein kinase kinase kinase 2)
- MYD88 (MYD88 innate immune signal transduction adaptor)
- NFKB1 (nuclear factor kappa B subunit 1)
- PECAM1 (platelet and endothelial cell adhesion molecule 1)
- SOX9 (SRY-box 9)
- TEK (TEK receptor tyrosine kinase)
- TLR3 (toll like receptor 3)
- TLR4 (toll like receptor 4)
- TMEM87B (transmembrane protein 87B)
